Organism: Homo sapiens
Source: Enrichr library DisGeNET
Set type: genes associated with a disease
Resource: https://www.disgenet.org

Genes (144):
- AASS (aminoadipate-semialdehyde synthase)
- ABCC9 (ATP binding cassette subfamily C member 9)
- ABCG2 (ATP binding cassette subfamily G member 2 (JR blood group))
- ACOX2 (acyl-CoA oxidase 2)
- ACTB (actin beta)
- AFF2 (ALF transcription elongation factor 2)
- AGL (amylo-alpha-1,6-glucosidase and 4-alpha-glucanotransferase)
- AHI1 (Abelson helper integration site 1)
- ALX4 (ALX homeobox 4)
- AMER1 (APC membrane recruitment protein 1)
- AP3B1 (adaptor related protein complex 3 subunit beta 1)
- ARID1B (AT-rich interaction domain 1B)
- ARVCF (ARVCF delta catenin family member)
- ARX (aristaless related homeobox)
- ATP2A2 (ATPase sarcoplasmic/endoplasmic reticulum Ca2+ transporting 2)
- ATRX (ATRX chromatin remodeler)
- BAG3 (BAG cochaperone 3)
- BCOR (BCL6 corepressor)
- BIN1 (bridging integrator 1)
- BRWD3 (bromodomain and WD repeat domain containing 3)
- BSCL2 (BSCL2 lipid droplet biogenesis associated, seipin)
- C12orf57 (chromosome 12 open reading frame 57)
- CA8 (carbonic anhydrase 8 (inactive))
- CAMTA1 (calmodulin binding transcription activator 1)
- CDH11 (cadherin 11)
- CDK19 (cyclin dependent kinase 19)
- CDK6 (cyclin dependent kinase 6)
- CEP290 (centrosomal protein 290)
- CHRNA4 (cholinergic receptor nicotinic alpha 4 subunit)
- CLCN4 (Cl-/H+ antiporter 4)
- COMT (catechol-O-methyltransferase)
- COX8A (cytochrome c oxidase subunit 8A)
- CPLX1 (complexin 1)
- CRBN (cereblon)
- CTDP1 (CTD phosphatase 1)
- CTNND2 (catenin delta 2)
- DAG1 (dystroglycan 1)
- DCX (doublecortin)
- DHTKD1 (dehydrogenase E1 and transketolase domain containing 1)
- DISC1 (DISC1 scaffold protein)
- DLAT (dihydrolipoamide S-acetyltransferase)
- DLG3 (discs large MAGUK scaffold protein 3)
- DMD (dystrophin)
- DNAJC12 (DnaJ heat shock protein family (Hsp40) member C12)
- DPYD (dihydropyrimidine dehydrogenase)
- EDC3 (enhancer of mRNA decapping 3)
- EP300 (EP300 lysine acetyltransferase)
- ERCC4 (ERCC excision repair 4, endonuclease catalytic subunit)
- ERMARD (ER membrane associated RNA degradation)
- ERVK-10 (endogenous retrovirus group K member 10)
- ERVK-18 (endogenous retrovirus group K member 18)
- ERVK-19 (endogenous retrovirus group K member 19, envelope)
- ERVK-21 (endogenous retrovirus group K member 21, envelope)
- ERVK-24 (endogenous retrovirus group K member 24)
- ERVK-25 (endogenous retrovirus group K member 25)
- ERVK-7 (endogenous retrovirus group K member 7)
- ERVK-8 (endogenous retrovirus group K member 8, envelope)
- ERVK-9 (endogenous retrovirus group K member 9)
- EYA1 (EYA transcriptional coactivator and phosphatase 1)
- FBN1 (fibrillin 1)
- FGF14 (fibroblast growth factor 14)
- FGFR2 (fibroblast growth factor receptor 2)
- FIBP (FGF1 intracellular binding protein)
- FLCN (folliculin)
- FLNA (filamin A)
- FMR1 (fragile X messenger ribonucleoprotein 1)
- FTSJ1 (FtsJ RNA 2'-O-methyltransferase 1)
- GALT (galactose-1-phosphate uridylyltransferase)
- GATA4 (GATA binding protein 4)
- GLB1 (galactosidase beta 1)
- GNE (glucosamine (UDP-N-acetyl)-2-epimerase/N-acetylmannosamine kinase)
- GNPTG (N-acetylglucosamine-1-phosphate transferase subunit gamma)
- GP1BB (glycoprotein Ib platelet subunit beta)
- H19 (H19 imprinted maternally expressed transcript)
- HDAC6 (histone deacetylase 6)
- HEPACAM (hepatic and glial cell adhesion molecule)
- HIRA (histone cell cycle regulator)
- HMGA2 (high mobility group AT-hook 2)
- HPD (4-hydroxyphenylpyruvate dioxygenase)
- HPRT1 (hypoxanthine phosphoribosyltransferase 1)
- HUWE1 (HECT, UBA and WWE domain containing E3 ubiquitin protein ligase 1)
- IGF1 (insulin like growth factor 1)
- IGF2 (insulin like growth factor 2)
- IL1RAPL1 (interleukin 1 receptor accessory protein like 1)
- JMJD1C (jumonji domain containing 1C)
- KCNJ8 (potassium inwardly rectifying channel subfamily J member 8)
- KCNQ1OT1 (KCNQ1 opposite strand/antisense transcript 1)
- KIF11 (kinesin family member 11)
- KPNA7 (karyopherin subunit alpha 7)
- LEMD3 (LEM domain containing 3)
- LINC01587 (long independently transcribed non-coding RNA 1587)
- LRP5 (LDL receptor related protein 5)
- MASP1 (MBL associated serine protease 1)
- MCM3AP (minichromosome maintenance complex component 3 associated protein)
- MECP2 (methyl-CpG binding protein 2)
- MGP (matrix Gla protein)
- MLC1 (modulator of VRAC current 1)
- MLYCD (malonyl-CoA decarboxylase)
- MSMO1 (methylsterol monooxygenase 1)
- NAGA (alpha-N-acetylgalactosaminidase)
- NF1 (neurofibromin 1)
- NSDHL (NAD(P) dependent 3-beta-hydroxysteroid dehydrogenase NSDHL)
- PDSS1 (decaprenyl diphosphate synthase subunit 1)
- PEX11B (peroxisomal biogenesis factor 11 beta)
- PHF8 (PHD finger protein 8)
- PMP22 (peripheral myelin protein 22)
- POLR3B (RNA polymerase III subunit B)
- POMT1 (protein O-mannosyltransferase 1)
- PSMB8 (proteasome 20S subunit beta 8)
- PTEN (phosphatase and tensin homolog)
- PTPN11 (protein tyrosine phosphatase non-receptor type 11)
- RAB3GAP2 (RAB3 GTPase activating non-catalytic protein subunit 2)
- RAI1 (retinoic acid induced 1)
- RNU4ATAC (RNA, U4atac small nuclear)
- RPS23 (ribosomal protein S23)
- RPS6KA3 (ribosomal protein S6 kinase A3)
- RREB1 (ras responsive element binding protein 1)
- SBDS (SBDS ribosome maturation factor)
- SEC24C (SEC24 homolog C, COPII component)
- SFXN4 (sideroflexin 4)
- SHANK1 (SH3 and multiple ankyrin repeat domains 1)
- SHANK2 (SH3 and multiple ankyrin repeat domains 2)
- SHANK3 (SH3 and multiple ankyrin repeat domains 3)
- SIN3A (SIN3 transcription regulator family member A)
- SLC35A3 (solute carrier family 35 member A3)
- SLC6A8 (solute carrier family 6 member 8)
- SMAD3 (SMAD family member 3)
- SOX11 (SRY-box transcription factor 11)
- SOX3 (SRY-box transcription factor 3)
- SPART (spartin)
- SPTBN2 (spectrin beta, non-erythrocytic 2)
- SRPX2 (sushi repeat containing protein X-linked 2)
- STK32B (serine/threonine kinase 32B)
- TAF13 (TATA-box binding protein associated factor 13)
- TBC1D24 (TBC1 domain family member 24)
- TBX1 (T-box transcription factor 1)
- TFAP2A (transcription factor AP-2 alpha)
- TFAP2B (transcription factor AP-2 beta)
- TRIO (trio Rho guanine nucleotide exchange factor)
- TSPAN7 (tetraspanin 7)
- UFD1 (ubiquitin recognition factor in ER associated degradation 1)
- ZC4H2 (zinc finger C4H2-type containing)
- ZDHHC15 (zDHHC palmitoyltransferase 15)
- ZMYND11 (zinc finger MYND-type containing 11)

Gene set: Mild Mental Retardation
